# Periglomerular fibrosis

Organism: Homo sapiens
Source: Human Phenotype Ontology gene annotations

Circumferential fibrosis in the interstitium surrounding Bowman's capsule

Genes with this phenotype in their diseases (1):
- SLC41A1 (solute carrier family 41 member 1): nephronophthisis-like nephropathy 2 (OMIM:619468, 2/2)

Identifier: HP:0032417
Synonyms: Periglomerular fibrotic thickening
Parent terms: is a Abnormal Bowman capsule morphology
